congenital fibrosis of the extraocular muscles 1
Mus musculus, Alliance of Genome Resources disease annotations

A congenital fibrosis of the extraocular muscles that is characterized by bilateral blepharoptosis and ophthalmoplegia with the eyes fixed in an infraducted position about 20 to 30 degrees below the horizontal midline and that has material basis in heterozygous mutation in the KIF21A gene on chromosome 12q12.

Identifier: DOID:0081015
Synonyms: CFEOM1; congenital fibrosis of extraocular muscles 1; CONGENITAL FIBROSIS OF EXTRAOCULAR MUSCLES TYPE 1; FEOM1; KIF21A-RELATED CONDITION; KIF21A-RELATED DISORDERS
Parent terms: is a autosomal dominant disease; is a congenital fibrosis of the extraocular muscles; is a Hereditary Eye Diseases
Evidence codes: IEA electronic annotation

Associated genes (1):
- Kif21a (kinesin family member 21A): implicated via orthology, IEA based on KIF21A (Hsa)
